PFOCR Pathways 2023
Organism: Homo sapiens
Source: Enrichr
Each entry lists genes read from a pathway figure of a published paper.

PMC6338529 F1: EEF2K, HNRNPK, VGF, BDNF, AGO2
PMC6338564 F5: OAT, NAMPT, MYC, PYCR1, PYCR2, GLS, SIRT1, PRODH
PMC6338618 F7: JUN, MMP1, ANGPTL4, TNC, MMP1A, PTGS2
PMC6340394 F4: HES7, CDK6, SIN3A, NEDD4, MYC, NRARP, F3
PMC6341905 F1: RBM5, EGF, BAD, BAX, PTEN, TGFA
PMC6343613 F1: IL22, STAT1, STAT3, IL22B, TYK2, JAK1
PMC4854959 F1: SMAD3, AR, SRC, SRY, SHBG
PMC6345611 F1: LYN, BCR, SYK, BLNK, GRB2
PMC6345911 F7: LYN, CXCR2, STAT3, CXCL2, CXCL1, CERS2, JAK2
PMC6347688 F1: MYD88, IRF3, GC, IRF7, TLR4
PMC6348202 F2: IL22, EGF, TPO, IL22B, ATM, PTEN, CBL, ATR
PMC6224709 F4: MDH2, IDH2, PGK1, ACO2, FBP1, PCK2, PGM1
PMC6372909 F1: BTC, EGF, TGFA, AREG, HBEGF, MTOR, HRG, EREG
PMC3255271 F1: SET, STAT1, IL27, CXCR4, STAT3, ABCG2
PMC6350063 F1: STAT3, CASP3, LIF, LIFR, HES1
PMC6350575 F2: JUN, CAT, NRG4, ERBB2, MYC
PMC6351700 F3: APC, RHEB, LRP6, LRP5, TNF, TSC1, MTOR, EGFR
PMC6352210 F4: SRC, PAK1, CDH1, FGFR1, ESYT2, FGFR4, FGFR3, FGFR2
PMC6885838 F10: STAT3, BCL2, IL6R, TYK2, JAK2
PMC7527139 F1: ACE, MAL, MET, CIT, MCC
PMC6353800 F4: HDAC6, HDAC3, CRTC2, HNF4A, GCGR, RORA, FOXO1
PMC6354076 F1: SIRT5, SIRT6, SIRT7, SIRT1, SIRT2, SIRT3, SIRT4
PMC6355473 F4: CD2, NOTCH1, ACE, STAT3, AK1, AK2, AK3, ALK
PMC6357032 F2: DIABLO, XIAP, BCL2, BID, MCL1
PMC7142266 F1: ERCC1, SLX4, USP1, BRCA1, PALB2, FAN1, ATR
PMC6357186 F6: LEF1, KRT19, CAT, TCF7, RAC1, NUMB
PMC5994424 F8: IL4, EGF, ARG1, LAMTOR1, ADM, VEGFA
PMC6357531 F3: MMP2, NOX4, MMP9, SIRT1, MTOR
PMC6357680 F9: APP, CAT, LEP, FADD, AFP
PMC5582828 F2: BCR, BAX, ABL1, CRLF2, JAK2
PMC3709411 F1: IDH1, FH, LDHA, PGAM1, IDH2, MYC, FLNB
PMC6360685 F2: LEF1, SMAD3, JAG1, SMAD4, STAT3, MDM4, IL6R, TGFBR1
PMC6361568 F7: EGF, KCTD10, CUL3, RAC1, EGFR
PMC6361575 F3: LEF1, SMAD3, EGF, FOXC2, SP1, GSK3B, SMAD4, HGF
PMC6362409 F1: IL6, CD4, TH, IFNG, TLR5, TLR4
PMC6362810 F3: IL1A, IL10, TRAF3IP2, GATA4, MTOR
PMC7072820 F7: SMAD3, SMAD2, SMAD4, SF1, TGFBR1, TGFBR2, CYP19A1
PMC6363687 F4: TRADD, FGFR1, TAB3, TAB2, TAB1
PMC6365411 F1: VIT, RBP4, ALDH1A3, CRABP1, ALDH1A2, STRA6
PMC2631307 F1: CORT, SHH, SMO, IGF1, GLI1
